ZSCAN1 (zinc finger and SCAN domain containing 1)
Homo sapiens, ChEA3 tissue library, adipose

Content: genes co-expressed with the factor in samples of this tissue

Co-expressed genes (300):
LHX8, PCDHA2, LINC03040, PEBP4, DLX1, PCDHB2, MAB21L2, PCDHA12, AMH, RBM46, NLRP2, MEF2B, MSX2, PLCH1, COL4A5, CNTN5, KCNK12, DLX2, PCDHGB6, SULT1E1, IGFBP2, PI15, FRZB, TGFB2, PRSS35,
EDNRA, S100A5, KLRG2, PPIF, CCDC190, WLS, SLC4A11, OGDHL, IDH2, GEMIN8P4, AP000344.4, GPR62, SLC2A12, MAGED2, CMBL, CALY, MOGAT2, C4B, TP53INP2, POU3F1, PAPLN, PCDHGB1, PIGQP1, SLC2A5, C19orf81,
NKAIN4, SIX1, P3H2, CLPTM1, SREBF2, ENDOD1, TRIM9, KLF5, TRIM67, COL27A1, ECEL1P2, CYP21A1P, ARHGAP23, GAL3ST3, COL11A1, MMP23A, CD82, CDHR1, OBSCN-AS1, NXPH4, TUBB2B, FRMD7, ABCG1, ENTPD2, FABP3,
MID1IP1, ICAM5, ATP6AP1, NID2, SLC4A2, NEUROG3, IGF2, COL9A3, GPR37, JPH3, ERG28, LCNL1, CTXN1, PSD2, PRRT4, PCDHA11, ARMC12, UCP1, B4GALNT4, WFIKKN2, CACNA2D4, RGS9BP, BMP1, PKIB, KIAA1755,
PRR18, OBSL1, APLP1, APOE, PLEKHH1, CASKIN1, EDN2, DKK2, BUD13P1, AC016629.7, PLXNB2, CASQ2, DAG1, XXBAC-BPG248L24.12, IVD, CCND3, SULT4A1, NR2F2, GABRR2, SLC20A2, FZD2, RP13-395E19.2, PIK3R2, DKK3, COL21A1,
HMGA1P3, FHL2, IGSF9B, EXTL3, FLRT3, LRIT2, FADS2, RP11-359E7.3, C4A, TRIM62, CACNA1H, DHCR24, CLCN4, PIANP, GSDMC, CLDN15, AC234582.1, LLGL1, AMN, MAGED1, RTL8B, SALL1, AC020915.2, RP1-34B20.4, MAGEL2,
ACHE, TTYH3, CHST2, RP11-712B9.5, CENPVL3, FDPS, NSMF, QPRT, MAB21L1, AACS, NDST4, GNAS, SC5D, CH507-236L23.2, CH507-338C24.2, MATN3, CHPF, FABP7, CADM4, EFNA2, SLC22A17, ELAVL2, TMEM198, G6PD, CDKN2A,
RP11-554D14.2, PPM1H, KLHL38, B4GAT1, SPATA45, SHROOM2, FBXL16, TTC29, PFN2, SLITRK6, PACSIN3, EPHA7, FIBIN, INHA, RP11-434D2.9, F2RL2, IGF2BP1, SLC33A2, BHLHA9, ALDH1L1, DHCR7, DYRK1B, MAGED4, OCA2, NPW,
PTGDS, NOXO1, FDFT1, EMC10, SQLE, PSKH1, BPI, AC018755.16, ACTG2, ATG9B, GLIS1, CFAP119, SERINC2, SLC9A3, RP13-608F4.5, CDO1, FAM171A2, PPARGC1A, PIGT, CLCN1, APEX2, SLC22A1, TMPRSS5, MST1P2, TTC23L,
ABCB8, PNPLA3, AC255093.1, ACTN1, SLC1A5, PRDM11, MATCAP2, MMP23B, GDF5, MTSS2, SAMD10, LDLRAP1, RARB, SLC44A5, MAGED4B, CTD-2008P7.6, RAD51AP2, SMO, CPA4, CRH, MMUT, PAK5, GPC1, UBTD1, SREBF1,
ARHGEF16, PRUNE2, RPS15AP36, CCDC160, SNRPN, FASN, FOXD4L1, ADAMTS13, ERBB2, MAMSTR, SLCO4C1, FMO6P, FBXO16, LCN12, C1orf198, GS1-393G12.13, AL034550.1, POMT2, HPCA, PIGS, PCSK1N, SHISA4, PLA2R1, RHBDL1, CTC-428G20.1,
GRIN3B, CATSPERQ, RP11-927P21.9, FNDC10, SLC39A7, FAM234A, CACNA1I, PLTP, APMAP, RP11-1223D19.5, SLC25A42, TNS3, GUCA1A, MPRIPP1, NINJ1, RAMP1, ZNF385B, SLC16A13, EVI5L, PCDH10, CRACD, RP11-501C14.7, MMP11, SCG2, RP4-730K3.3
